purine-nucleoside phosphorylase activity
Canis lupus familiaris, Gene Ontology annotations

Catalysis of the reaction: purine nucleoside + phosphate = purine + alpha-D-ribose 1-phosphate.

Identifier: GO:0004731
Parent terms: is a pentosyltransferase activity
Child terms with annotated genes: S-methyl-5-thioadenosine phosphorylase activity (2); guanosine phosphorylase activity (1)
Aspect: molecular function
Evidence codes: IBA biological aspect of ancestor; IEA electronic annotation

Genes annotated directly (2):
- LACC1 (laccase domain multifunctional purine nucleosidase 1): enables, IEA
- PNP (purine nucleoside phosphorylase): enables, IEA; IBA

Further genes annotated to more specific terms (1):
MTAP
